microRNA set: GO0035102 prc1 complex
Species: Mus musculus
Database: miEAA, miRWalk GO mature

microRNAs (9):
- mmu-miR-125a-5p
- mmu-miR-15a-5p
- mmu-miR-17-5p
- mmu-miR-181a-5p
- mmu-miR-181b-5p
- mmu-miR-200b-3p
- mmu-miR-425-5p
- mmu-miR-7b-5p
- mmu-miR-9-5p
